Trypanosoma Trypanothione reductase (Trypano TPR)
Therapeutic Target Database, successful target

Gene: Trypano TPR
Synonyms: TRYR; TPR; Parasite-specific trypanothione reductase; N(1),N(8)-bis(glutathionyl)spermidine reductase
Class: Sulfur donor oxidoreductase
EC number: EC 1.8.1.12
Function: Trypanothione is the parasite analog of glutathione; this enzyme is the equivalent of glutathione reductase.

Drugs by highest clinical status
Approved: Bivalirudin (inhibitor); Vitamin A (binder)
Investigative: CEPHARANTINE (inhibitor); Trypanothione (inhibitor); N-(5-chloro-2-(phenylthio)phenyl)butyramide (inhibitor); N1,N2-bis(dihydrocaffeoyl)spermine (inhibitor); Maleic Acid (inhibitor); 1-(2'-chlorophenyl)penta-1,4-dien-3-one (inhibitor); CONESSINE (inhibitor); Flavin-Adenine Dinucleotide (inhibitor)
